cell cycle G1/S phase transition
Candidozyma auris, Gene Ontology annotations

The cell cycle process by which a cell in G1 phase commits to S phase.

Identifier: GO:0044843
Parent terms: is a cell cycle phase transition
Child terms with annotated genes: G1/S transition of mitotic cell cycle (3)
Aspect: biological process
Evidence codes: IEA electronic annotation

Genes annotated directly (1):
- B9J08_005567: acts upstream of or within, IEA

Further genes annotated to more specific terms (3):
- B9J08_002497
- B9J08_002912
- B9J08_005013
